# CTCF ES-Bruce4 mm9

Organism: Mus musculus
Source: Enrichr library ENCODE TF ChIP-seq 2015
Set type: target genes near binding peaks of a transcription factor in ChIP experiments
Resource: http://genome.ucsc.edu/ENCODE/downloads.html

Genes (2000):
Pcsk7, 9330175M20Rik, Steap1, Zfp341, Timp1, Gm2011, Nrtn, Zc3h12b, Bambi-ps1, Sgpl1, Map7, Defb36, Boll, Tomm40l, Gm5126, Mboat2, Lpcat4, Apol7a, Mrpl11, Tor1aip1, Bdh2, Trav3-3, Zfp61, Limd1, Syngr1, Ddx24,
Btc, Map4k2, Alpl, H3f3b, Slc9a4, Amigo3, Ctsh, Clstn2, Fance, Rnpepl1, Eif3f, Alms1, Rnf14, Mkrn2, Polr2h, Pfn4, Def8, Samd4b, 1700030A11Rik, Upf3a, Setd7, Tgm2, Tmem67, Nrxn1, Fads1,
Pcdhgb1, Pcdhb19, Foxd2, Spart, Nhlrc3, Wipf2, Rnf214, Zfp882, Pkn3, Epb41l4aos, Cachd1, Pcdhb14, Ms4a19, Gm15910, Gcn1, Ctbp1, Acsl6, Morc1, 1700009N14Rik, Mir5126, Slc23a1, Ror2, Ror1, Aldh5a1, Sik3, Abhd18,
Ttc33, Dner, Lsm4, Trim80, Synm, F730043M19Rik, Nfkb2, Ess2, Pcdhb15, Spock1, Ptpn7, Stau2, Htr7, Vps37d, Neurl1a, Gnas, Rpl10a, Mir1199, Sfrp4, Usb1, Lgr5, Galnt4, Spef2, Myo1d, Bcl2l11,
Dgkz, N4bp2l2, Tacr1, 4930481A15Rik, Ptpre, B3gnt3, Ruvbl2, Sesn3, Bola2, Tafa5, Slc25a38, Krt83, Ap5s1, Gna14, Uqcc2, Zfp90, Ddx27, Mrps25, Vti1a, Map4k5, Fxr2, Phlpp1, Elob, Tpd52l1, Dbndd1,
Elmo1, Rplp0, B230217O12Rik, Tab1, Nkpd1, Nudt1, Myc, Paip2, Smim1, Ndufaf6, Ankrd13d, Cdh24, Rtca, Rpl26, Nceh1, Naprt, Reps1, Acot2, Ramp1, H1f9, Dagla, Oat, Fkbp2, Rimbp2, Jak2,
Pcbp2, Tgfa, 2310069B03Rik, Neu1, Med23, Snhg7, Tox4, Gm14379, Uchl5, Mat2a, Snorc, Xtbd1, Kcnq3, Iqsec1, T2, Ddx20, Insyn2b, Dnase1l3, Mapk3, Mir3094, Vav2, Hsd3b7, Lyzl4, Camta2, Fgfbp3,
Tnk2os, Lnx2, Tubb2a, Limk2, Rufy4, Pip5kl1, Tafa2, S100a13, Snx33, Csgalnact1, Eif2ak1, Rhov, Gtpbp4, Cask, Matn2, Sys1, Noc3l, Ifih1, Fchsd2, Srxn1, Tmem242, Ripor3, Frs3, D330041H03Rik, Pla2r1,
Nsg2, Arln, Dph7, Slc36a1, Mir101c, BC024582, Ssr4, Becn1, Ascl4, Lig4, Lrwd1, Fam133b, Gm15408, Ifit2, Rec8, Rhot1, Stpg1, Paxbp1, Tsc22d3, Hectd3, Pcdhgb7, Tmem82, Ezh1, Cryz, Olig2,
Exd2, Poc1a, Zfp593, Dnmt3a, Tmem45b, Diaph1, Cdc42bpg, Usp42, Pcdha1, Defb21, Pla2g1b, Erich2, Inpp5e, Vti1b, 2410003L11Rik, Kansl1, Nle1, Serpinb6a, Wif1, Dok7, Idh3g, Pard3, Rhou, Trib2, Bambi,
Gm16897, Coil, Erfe, Slc37a2, Capn2, Nol7, Tmem200a, Hoxc5, Cdkn2b, Nr1h3, Ncbp3, Eif2b4, Insyn2a, App, Ube2e3, Zfp68, Chst7, Marchf11, Tesmin, Arhgef39, C2cd4b, Foxa3, Itga8, Hdac1, Rdh10,
Msh3, Adpgk, Atp6v1d, Bend6, Sik2, Wbp2, Stk4, Wfdc10, Oxct1, Mipep, 1700110K17Rik, R3hcc1l, Ift38, Rpl38, Pcdhga1, Pcdhgb8, Clcn4, Rab3ip, Asns, Vipr1, Pnma1, Timm21, Nxnl2, Fhip2a, Trim14,
Paqr8, Sh3bp5, Sacs, St6gal1, Adra2b, Ing5, Erc2, Pds5a, Usp9x, Nkiras2, Rab6b, Npdc1, 8030423F21Rik, Cebpa, A230056J06Rik, Nme1, Pcid2, 1700037C18Rik, Atxn3, Pcdhga4, Sulf2, Prkag2os1, Mir3083, Twsg1, 2300002M23Rik,
Tex48, Wdr18, Psg16, Pcdhgc3, 1700020M21Rik, Hars2, Kank1, H1f10, Ap5b1, Ptpru, Nsfl1c, Gys1, Ythdc2, Snhg26, Npc1, P4ha3, Fam151b, Ccdc59, Rpl5, Polr3e, Nqo2, Tal2, Tesk1, D430036J16Rik, Tmem220,
C1ra, Ndufaf4, Rps20, E230025N22Rik, Elapor2, Snrnp25, Mfhas1, Thbs1, Aldoart2, Rusc2, Ass1, Inhbb, Abr, Fpgs, Slc39a13, Zyx, Rpl27, Vps35l, Nudt17, Mrap2, Cfap184, Slc4a3, Stmp1, Upk3a, Zfp786,
Rapgef3, Arl4d, Gulp1, 1700009C05Rik, Gpr135, Ovca2, Adprhl1, Ndst1, Adcy2, Gm18409, Meltf, 1700016L04Rik, Sars2, Cab39, Dusp23, Tigd2, Dusp12, Ptms, MIR1940, Prkag1, Psmd11, Greb1l, Prrg4, 1700030C10Rik, Cenatac,
Pcdhga8, Spopl, 1700063D05Rik, Bola3, BC003331, Adra2c, Rnf181, Kcng2, Bak1, Pik3r5, Fimp1, Palm, Ndufs8, Rsph6a, Plek2, 2310030G06Rik, Pde4a, Cst6, Necap1, Map3k3, Plekhg2, Ndufb10, Mtfp1, Polr1f, Farp1,
Ndufa6, Tnfaip3, Zpbp, Itga4, Fbxo47, Zmym2, Rbmxl2, Zfp704, Atp7a, P3h4, Socs1, Dnpep, Cbln1, Zfp280d, Tlcd5, Tmem51, Snord99, Pnisr, Mettl25, 4933436E23Rik, Pcdhb6, Adora2a, Fam220a, Ildr2, C330018D20Rik,
Xrn1, Mtmr6, Pcdhgb5, Trib3, Zfyve26, Lrrc71, F3, Mir5122, Kctd19, Foxs1, Bcl2l13, Sat1, Utp3, Eif2s1, Echdc2, 1700025N23Rik, Eogt, Selenom, Zfp280b, Fgd2, D330050G23Rik, Slc12a5, Parp16, Mapk9, Dnajc12,
Gcc1, Gata6, Syt13, Gm5424, Exoc6, Decr2, Pex5l, A730043L09Rik, Gsto2, Wdfy2, Ttc19, Ehd3, Syt7, Serpinb9, Mir5132, Snord110, Msrb2, Chrm4, Lrrc36, Alkbh4, Parl, 1700028E10Rik, Pop5, Haspin, Spr,
Cfap46, Tdrd12, Fam228b, Firre, Gm13286, Zfp809, Nedd4l, Cyren, Smarcc2, Pcdha8, Ccdc126, Zc3h15, Spty2d1, Sstr4, Rpl36a, C87436, Fads2, Rnf216, Gm9920, Il27ra, Magee2, Dapk2, Rnf215, Crocc, Hmg20b,
Wdr70, Zfp788, Dusp8, Cyp2j9, Rps19-ps3, Miso1, Fbxo33, Shisa2, Slc4a2, Gda, Usp51, Dync1li2, Adamts8, Sertad4b, Atxn2l, Aqr, Pcdha9, Lpcat3, AA388235, Taf1c, Anp32b, Ube2ql1, Adra1b, Smim8, Xrcc5,
Mir759, Mad2l2, Slco2b1, Pmm1, Tgfb3, Fgf15, Tnfrsf21, LHFP, Mthfd2l, Gm13283, Gin1, Zfp729a, Zcchc4, Adamtsl5, Mfsd8, Clec2d, Rint1, Pdlim7, Fam3a, Erlin2, Tonsl, Chkb, Lix1, Tafa4, Tpr,
Dnah7a, Inpp5a, Rai1, Apbb2, Smarcd1, Gpha2, H6pd, C1ql4, Fuca1, Cdc50b, Ptpn9, Clec2h, Tchp, Pagr1a, Myo1a, Ythdf2, Abtb1, Foxe1, Camk1d, Antxr1, Tnfrsf11a, Entpd6, Mcph1, Ndufv1, Map2k1,
Rmnd5b, Rubcnl, Dvl3, Zbtb39, Lamc3, G630025P09Rik, Cds2, Polr3gl, 1700007F19Rik, Aaas, Rrm2, Hars1, Dnai1, Ndufs2, Naa20, Ctxnd2, Cnpy1, Cgref1, Zfp746, Adsl, Helz, Gpr160, Pgcka1, Sgce, Ercc4,
Clcn3, Ccdc201, Psmd1, Pld2, Tbc1d4, Rffl, C1rl, Igfbp7, Arl15, Gm5577, Mettl5, Tcam1, Mthfd1l, Eomes, Cryba2, Ehd1, Hapln2, Ndufa12, Chmp1a, Pla2g4e, Pcdha6, Gm17801, Ppfia3, Edn1, C1ql2,
Nop10, Rps14, Flrt3, Rpgr, Plec, Stoml1, Mdm2, Nrg2, Cmtm6, Wnt7a, Ccdc38, Ppp1ca, Ccnjl, 9330182O14Rik, Ciz1, Cpn1, Tent5b, Rpp14, Acaa1b, Usp2, Mycl, Nt5el, Mrps33, Mir686, Ikbkg,
Nwd2, Fyttd1, Ubqln4, Rpp30, Def6, Sap25, Dlgap4, Stx1b, Klhl24, Ly6k, Tbx3os2, Nek5, Mir187, Uggt2, Mmrn2, Kctd8, Mir148b, Uchl3, Ap4e1, Creg2, Yipf6, Fads6, D630041G03Rik, Tmem260, Ephb3,
Tars3, Snora44, Fbxl13, Gatb, Bod1l, Pcdhga9, Mir149, Ino80dos, AF529169, Rgcc, Nme6, Zfp949, BC090627, Gtsf1l, Il6ra, Pcdhb8, Pcdhb11, Dnah7b, Adh1, Mettl21a, Chrna7, Pisd-ps3, Wwox, Swsap1, Dhx16,
Rufy2, 4931440P22Rik, Cdh22, Stk26, Rps15, Smim12, Elfn1, Tmem141, 4930503O07Rik, Vta1, Mrps28, Creb3l1, Fam3c, Foxl2os, Rnu11, Hs1bp3, Trmu, Gpr156, Mrm1, Dact2, Mrm2, Nemp2, Gpr37l1, Dnmbp, Nphp3,
1700125G02Rik, Tmem65, Dapk1, Rasgef1c, Lama1, Tap2, Glra1, Pcdha5, Gng8, Sult4a1, Pcdhga2, Dazl, Tmeff2, Mbd1, Nckipsd, Pknox2, Abcb4, Megf8, Mreg, Pax1dt, Nkain3, Tmed2, Atrnl1, Gas2l1, Stim1,
Zfp212, AI480653, Arl4a, Pcdhb10, Sfn, Cnih1, Adcy7, Gm13277, Ajm1, Stox1, Cntfr, Mir3085, Tmem51os1, Tcaf2, Drc2, Prkab1, Aup1, Fbxo32, Or2f2, Wdr37, Pak1, Ccdc122, Mir762, Celf1, Pstk,
Zfp747, Pals2, Cyb561d1, Mif4gd, Timm22, Mthfd2, S100a6, Rfc5, Scarna2, Atg101, Slc44a3, Neurog3, Ints14, Tekt5, Ctcf, Ttc34, Phldb2, Gm7457, Sack1e, Wdr41, Mylip, Polr3a, Asf1b, C1qbp, Armc5,
Pold1, Scrn2, Spag1, Adap1, Or52n4, Cnppd1, Mrps12, Pla2g2d, Slfn10, Dnajc11, Plpp5, Mrpl33, Pds5b, Lims2, A330048O09Rik, Cebpb, A730008H23Rik, Cd300lg, Pcdhb12, Olfml2a, Trex1, Mrpl17, Nell2, Gosr1, Ly6g5b,
Prr13, Snora16a, Mir136, Dhx37, Scarb2, Pcdhga10, Trpc4ap, Pcdhga3, Robo1, Rraga, Eif2s3x, Vwce, Pgghg, Rev1, Cdk16, Spata6l, Slc35d2, Zfp637, Utp6, 5430405H02Rik, Myo1b, 1700003M07Rik, Mef2d, Ddias, Ntng2,
Dennd10, Pdgfd, Atp5me, Abhd5, Kifc5b, Rpp21, Rrp9, Hunk, Cemip2, Matcap2, Ciao3, Gm20754, 1700034H15Rik, Hs3st1, Letmd1, Mfsd6l, Mir3066, Serpinb6b, Pcdhb21, Mettl24, Rex1bd, Snhg17, Elf4, Rab32, Nomo1,
Wbscr25, Map3k5, Mlst8, Chd9, P4ha1, Sh3pxd2a, Pcdha11, Chka, Slx1b, Calca, Pcdhga11, Slc47a2, 1700045H11Rik, 1700047G03Rik, 2410124H12Rik, Tmem11, Zfp85os, Gm9962, Glipr1l1, Gm10825, Cntnap3, Glipr2, Cutc, Abcd4, Spns1,
Zfc3h1, Rasal1, Chmp1b2, Mgat5b, Zfp868, BC089491, Nudt8, Sycp2, Traf6, Exog, Bbc3, Zfp319, Ereg, Frg1, Rae1, Nit2, Ift46, Lhfpl7, Chad, Midn, Mtus2, Afap1l2, Camta1, Pcdhb7, Spata3,
Kctd6, Acot11, Krt8, Cmtm3, Cdk20, Psmd6, Mlf2, Clcn2, Rtn4, C230035I16Rik, Cxcr4, Ddx46, Atl1, Gpr39, Mnd1, Psmc4, Elac1, Sox8, Ino80d, Tox, Prss38, Med12l, B4galt6, Cmtm8, Fam43a,
Adra1d, Hoga1, Mars1, Tmem62, Pcdha12, Plaat5, Tfeb, MIR1965, Gldn, Mllt1, Gstm1, Capn1, Grk2, Pgbd1, Adnp2, Ucp1, Ppif, Adm, Trrap, Hnrnpdl, Meis3, Atp5mj, Ndufab1, Rasl11a, Hcn1,
Sdk1, Ifnb1, Lin54, Emp2, Mrpl23, Gli2, Fgd6, Tex19.1, Plcb3, Per2, Sik1, Kptn, Stk40, Cenps, Pxn, Galnt14, Ptch2, Cep85, Tmem44, Snora47, Satb1, Rnf139, Cnnm3, Pip5k1b, Sh2b1,
Slc22a23, Mmaa, Ralgapb, Zfp113, 0610030E20Rik, Mocs1, Pgap2, Vstm2l, Btnl1, Xpo1, 2310001H17Rik, Phf11d, Abcb8, Scaf8, Rnf8, Man2c1, Foxj1, Plcl2, Pcnt, Denr, Psmc6, Cux1, Rhobtb1, Rtn4r, Add2,
Cfap276, Ppp1r14a, Ttpal, Pcdhgb4, Drd1, Cox15, Sertad1, Lipt2, Caly, Ngdn, Alpk1, Peg10, Fosb, Tppp3, Ryr2, Rfc2, Abhd14b, Dst, E2f5, Znrf1, Or14a258, Get1, Dusp1, Bspry, Cmtm5,
Il18r1, Pbld2, Sct, Sufu, Alkbh2, 1700028I16Rik, Dbil5, Fdxacb1, Misp, Ocel1, Vcf2, Gja4, Eeig2, Gzf1, Necap2, Mir449c, Txnrd2, Gm3336, Ramac, Icosl, Cxcl3, Psmd8, Trim46, Calb2, C330022C24Rik,
Mmgt2, N4bp2, Slc4a8, Adar, Ctsa, D030056L22Rik, Tert, Trpm5, R3hcc1, Extl3, Col23a1, Cfap68, Gm20753, Zfp1004, Rmp24, Calcoco2, Capn8, Inpp1, H13, Ggct, Popdc1, 6720483E21Rik, Rab2b, Fmc1, Ndufb7,
Ndufa3, Htr3b, Tjp2, Scn8a, 6530411M01Rik, Gnl3l, Polr2j, Necab2, Zfp65, Efcab6, Zfta, Sncb, Mrpl38, Ccdc102a, Trio, Rabggta, Fxyd7, Ankrd68, Erich6b, Myrip, Slc52a3, Gm13034, Fam234a, Crbn, Ppox,
Rab29, Prpf18, Ccdc117, Lrrc15, Pklr, Plxna1, Ppp6r2, RAB1, 1700016P04Rik, Ccny, Cgnl1, Fam161a, Gabra5, Ripor1, Zfp954, 9530082P21Rik, Bmyc, Foxd2os, Plcb1, Oxr1, Nlrx1, Nkd2, Tspan6, Rnf144a, Zfp385a,
Ints1, Polm, Sfxn3, Sec24b, Trpc4, Dnm1, 6820431F20Rik, Cacng7, Sema3g, Setd2, Pparg, Rgs9, Abcc5, Carmil1, Faap100, Crisp2, Gemin4, Msl3l2, Kcnj6, Capn5, Or10c1, Tmem268, Lmbrd1, Lrrc59, Lrrc75a,
Pex1, Pcdha2, Thap2, 2210417A02Rik, Suds3, Brwd3, Trappc3, Rpl37, 9530091C08Rik, Rgl3, Arl8b, Dock3, Cyp27a1, Pop7, Stx3, Col6a2, 4930523C07Rik, Rbm45, Pomk, Slc7a7, Pcdha4b, Zzz3, Cpsf1, Cyrib, Iqgap2,
Dll3, Endov, Zswim5, Ccdc85a, Ppef2, Grin3a, Itgb4, Stk32b, Zfp595, Asb4, Cnn3, Pde8b, Klhl11, Lrig2, Ppip5k2, Mir5130, Cnnm2, 2310069G16Rik, AI413582, Efcab14, Irf9, Sdf2l1, Pthlh, Rwdd3, Diras2,
Cdk17, Lpar3, Tpgs1, Pcdha10, Prpf4b, Rab12, Phlpp2, Gdf7, Gimap8, Mis18bp1, Kcnk15, Cideb, Ydjc, Ndufc1, Brk1, Mc1r, Vil1, Prss57, Phkg1, Sema5b, Hmcn1, Itga2, Kif1b, A830018L16Rik, M6pr,
Ube2i, AV051173, Peg12, Pcdhb17, Ermp1, Rnd2, Tmed3, Tbx18, Asl, Carm1, BC004004, Bmp1, Ptpn2, Cpne2, Bptf, Sf3b2, Zdhhc1, Tmem208, Psmb5, Btbd6, Garem1, Mrpl39, D5Ertd605e, Saal1, Rpia,
Mei4, Tstd3, Rsf1, Ets2, Pou5f2, Nat8f4, Wdsub1, Adcy5, Atp6v1g2, Snai1, Rflnb, Retreg2, Nrxn2, Ppp5c, Zc3h7a, Map3k15, Pcdha4, Usp27x, Ggt7, Snora61, Mdga1, Ap1b1, Tomm22, Rhoq, Atp6v0d1,
Tph2, Mrps16, Myl6, Zdhhc6, Slc33a2, B9d1, Pou2af3, Fam219a, Mtf1, Dnajc7, Atp8b3, Plxnc1, Arhgap26, Zfp1005, Trappc5, Nob1, Ywhag, Fuz, C1qa, Gbx1, Cldn1, Hoxc10, Scara5, Srgap1, Fam241b,
1700051A21Rik, Unc45a, Pcdha7, Hmgcs2, Sema3d, Nck1, Cercam, Eid2, Tspan13, Bace1, AU021063, Gm16702, Kyat3, Csnk2a2, E130018N17Rik, Gm5476, Coro1c, Ddx18, Pik3ap1, Abcg1, C1galt1, Epb41l4a, Mapkbp1, Kcnip2, Asb6,
Mir3071, Irak1, Esco1, Sbk2, Slc25a37, Ptprm, Psmc3ip, Med19, Slc13a5, Tomm5, Alkbh7, Cdipt, AW495222, Acss2, Mroh5, Tango6, Fnta, Ube2l6, Rgs6, Lrp2bp, Pafah2, Slc61a1, Rasgrp1, Snrpe, Hif1an,
Noxa1, Meaf6, Tmx2, Ppdpf, Dennd6b, Ube2o, Zfp2, Il20ra, Smap2, BC030867, Tspan1, Slc1a4, Ttll4, Fbxo6, Zfp568, Or55b3, Shisa3, Myo5b, Prkch, Pcnx1, Cenpb, Spmip4, Nsmce4a, Zfp36l3, Tslrn1,
Alyref2, Pidd1, Ppm1h, C1rb, Spag6, Tmod4, Alcam, Dhx34, Kcnj11, 4833439L19Rik, Ptprr, Topaz1, Foxo6, A330069E16Rik, Zfp677, Or2f1b, Itga10, Avl9, Defb29, Ccbe1, Tex19.2, Cdk3, Hjurp, Mir3086, Kcna7,
Ptgfr, Spns2, Bpifb1, Gtf2h2, Ccdc6, Irx6, Dctn1, 1700010I14Rik, Slc18a3, Klhdc9, Mapk1ip1l, Pcdhb2, Zbtb41, Rps17, Ush1g, Sybu, Pcdhb4, Slc9a1, Cnep1r1, Syn3, Atp5pb, Asap2, Atad2b, Cerox1, Bivm,
Parp3, Yars2, Pcdhb3, Megf10, 4930546K05Rik, Ddx41, Barx2, Narf, Amdhd1, Mob3b, Abca3, 5430440P10Rik, Ppp2r2d, Fmnl3, Rbpjl, Vezt, Scai, Tamm41, 4930412C18Rik, Vwa8, Fam98b, Cfap100, AA387883, Cstdc2, Hibadh,
Haus7, Shcbp1, Atp8b5, Pir, Arvcf, 4833412C05Rik, D630045J12Rik, Lacc1, Accs, Snai2, Eif5b, Plk2, Mapk14, Kif23, Fbxo42, Slco3a1, Mir2137, Ca13, Atcay, Rpl36, Arid2, Ca2, Cbr3, Rbis, Tmem14a,
Mettl2, Nt5c1a, Ankrd39, Nus1, Lipg, Hpn, Otud3, Cfap43, Dhfr, Vsir, Rdh14, Snapc5, Kcnh5, Pipox, Ppm1f, Kcnh4, Srp9, Ddt, Tpbg, Cdc73, Pcdha3, Isg20l2, Tinf2, Fam222a, 4632415L05Rik,
2310015A10Rik, Snx17, Tirap, Gm2762, Tsfm, Fgfr2, Prdm1, Ahcyl1, Sack1d, 4933412E12Rik, Dab1, Mapt, G0s2, Plpp2, Rexo1, Rbm48, Mark4, Pcdhga5, Aire, Pgam5, Mir718, LOC100861615, Cacna1h, Edar, Fam171a2,
Prelid1, Rab10os, Nrarp, A630001G21Rik, Nxph3, Phyh, Sfr1, Ylpm1, Amfr, Exosc6, Slc35f1, Gpi1, Dgcr6, Zng1, Rnf150, Fbxl9, Oma1, Spata31e2, Ttc21b, Pcdhgb6, Tcf7l1, Cox14, Rad51d, Dlg3, Zfp773,
Ankrd6, Bcl7c, St3gal1, Hook2, Ago2, Slc12a9, Hbq1b, Or55b10, Itprip, Copg1, Phldb1, Them6, Faf2, Dtd1, Cemip, Grin2b, C130074G19Rik, Trp53i11, Slc5a6, Aipl1, Bbs10, Zc3h14, Ehd2, Pisd-ps1, Itga9,
Comt, Hcrtr1, Tapbp, Echdc1, Baz2a, Smc3, Nkx2-1, Adnp, Lamc1, 4930518P08Rik, Tada2b, St6galnac5, Tmem106c, Aldh1a2, Ppp2r5b, Cr1l, Atmin, Scpep1, S100a1, 2410004B18Rik, Cacybp, Zfp619, Utp25, Ipo9, Mrps14,
Zbtb33, Rasd1, Ltbp1, 1600029I14Rik, Nhs, Rabif, Tmem170, Mast1, Gata3un, Rasl2-9, Mapk1ip1, Tgfb1, Ppp2r2a, Pear1, Foxl2, Slc35e4, Scgb1c1, Fntb, Khk, Celf5, Golgb1, Thap11, Ccdc142, Dnajc22, Fbxl22,
Ttc7b, Pabpc4, Cbx2, Kctd11, 4933405D12Rik, Vps4a, Fsbp, Rbm15b, Sf3a3, BC125332, Tysnd1, Icam4, Ccdc182, Skic8, Rhoc, Mterf1a, CK137956, Pxylp1, Cul4a, Grb14, Ccna2, Tmem201, Ndufv2, Tmem134, Itga3,
Grk4, Tmem232, Slc2a1, Nop14, Tmem191, Bcas1os2, Mus81, Rtl1, Lmtk2, Sdc1, Dnlz, Cdk6, Plpp6, Polr2c, Grk5, Gpr162, Dcaf12l1, Hcn3, Cebpd, Eef2k, Pdxdc1, Slc26a6, Pcbd2, Mir432, Mettl25b,
Ppa2, Rfc3, Ghr, Limk1, Pcdhga7, Col27a1, Sox15, Tmem92, Rps6ka1, Scaf11, Gm15772, Tle3, Prss23, Dpep3, Rab27a, Rnf43, Fh1, Vamp5, Gnpda1, Aip, Pdgfrl, Ttll6, Zswim7, 4930432J09Rik, Nabp2,
Flnb, Adam32, Ndufaf3, Prep, 4930405A21Rik, Aldh7a1, Atg16l1, Actn2, Tram1, Sorl1, Hdac10, Asf1a, Tlr2, Zfp282, Fcho2, Spata33, Rnf141, Rbp7, Homer3, Elavl4, Adam17, Prr23a2, Btbd16, Fam124a, 1700058G18RIK,
Fam171a1, A230108P19Rik, Bscl2, Peg13, Tbc1d25, Slc60a2-ps2, Aadat, Eid2b, Mdp1, Apex2, Dbnl, Ank, Fibin, Rcan2, Kctd18, Gclm, Rab5if, Ackr3, Itpk1, Taf15, Osbpl7, Gstm6, Ptchd4, Rps29, Cbln1os,
Nub1, Synj2, AW146154, Zfp783, Gjb2, Ctso, Zfp219, Mir434, Trim65, Uqcc5, Nt5c, Ptpn20, Akap17b, Pdrg1, Zfp345, Zfp64, Rnf207, Tomm20l, Ptprv, Mmp17, Gdpd2, Ccnb1, Pou2f1, Sirt7, Gfm1,
Arf5, Cr2, Sdad1, Ube3d, Hoxa10, Aurkaip1, Nol11, Ocrl, Rom1, Ahrr, Cyp1a1, Snx11, Hbq1a, Med11, Sgf29, Gabrg3, Ago1, Mctp1, Gaa, Eri1, Aamdc, Zfp418, Secisbp2, Peak1, Aars2, Mcidas,
Pik3ip1, Crtac1, Ect2l, Cep135, Prkaa1, Coq8b, Dnajb9, Adck2, Rrp1, Hic1, Snhg11, Parm1, Tfdp2, Errfi1, Ap1ar, Mterf1b, Dbt, Pou2f3, Flii, Sphkap, Brd7, 1700016H13Rik, Gm4890, Wnt1, Cog2,
Got2, BC048507, Rrs1, Zfp41, Vamp8, Slc39a8, Rbbp5, Grpr, Krtcap2, Tfap2a, 2610005L07Rik, Trpa1, Psip1, Gigyf1, B230217C12Rik, Ntrk1, Zfp398, Uimc1, Cd55, Cntrl, Fam78a, Dctpp1, Tafa3, Pink1, Kiss1,
STXBP3A, Cd47, Cyb561, Kdm1a, Catip, Nr2c1, Gm14169, 1700022H16Rik, Bysl, Slc25a1, Hs3st5, Myo1h, Bclaf3, Xylb, 2810403D21Rik, Desi2, Rnasel, Slc25a22, Apba2, Prdx1, Slc37a1, C1ql1, Trim2, 1700001G17Rik, Ints15,
Eml3, Ttll13, 9530052E02Rik, Traf5, Ro60, Prxl2c, 2010204K13Rik, Pigc, Ddb2, Vmn2r29, Rab24, Nhej1, Tyw3, Kctd12, B3glct, Slc25a45, Gpr4, Rcc2, Hddc3, 1700069L16Rik, Bace2, Armcx6, AU023762, Atxn7l1, Nol4,
Med15, Relt, Prkag3, Ppl, Abca2, Dock8, Spo11, Pde5a, Btbd17, 2410018L13Rik, Ccnc, Med20, Pafah1b3, Zdhhc18, Tm7sf2, Rprm, Yae1d1, Tcerg1, Cpe, Dusp28, Slc30a5, Nifk, Mir5107, Phrf1, Mgst3,
Lrrc24, Nipal3, Ephb1, Tmed4, Acadvl, Sgsm1, Elovl2, Timcc, Sh3glb2, Ctcfl, Tctn3, 4930511A02Rik, Haus4, B3galnt1, Zglp1, Hoxd10, Rpl11, Liat1, Sh3kbp1, Ankrd52, Zfp764, Nckap1
